Compounds and their targets, DGIdb
Organism: Homo sapiens
Each line gives the genes, then the name.

PPARG (DTC); TP53 (DTC); NFE2L2 (DTC) -> TRIFLOXYSTROBIN
PPARG (GuideToPharmacology) -> COMPOUND 10 [O'MAHONY ET AL., 2022]
PPARG (TdgClinicalTrial) -> EV-077-3201-2TBS
PPARG (TdgClinicalTrial) -> JB991
PPARG (TdgClinicalTrial) -> EFATUTAZONE DIHYDROCHLORIDE
PPARG (TdgClinicalTrial) -> AMG-131
PPARG (TdgClinicalTrial) -> METAGLIDASEN
PPARG (TdgClinicalTrial); PPP1CB (TTD); INSR (TTD) -> MITOGLITAZONE
PPARG (agonist, inhibitor; GuideToPharmacology) -> BADGE
PPARG (agonist, modulator; ChEMBL, GuideToPharmacology) -> NETOGLITAZONE
PPARG (agonist; ChEMBL) -> LERIGLITAZONE
PPARG (agonist; ChEMBL) -> EFATUTAZONE HYDROCHLORIDE
PPARG (agonist; ChEMBL) -> OMS405
PPARG (agonist; ChEMBL) -> RIVOGLITAZONE
PPARG (agonist; ChEMBL) -> BALAGLITAZONE
PPARG (agonist; ChEMBL); LTB4R (inhibitor; ChEMBL, GuideToPharmacology) -> ETALOCIB
PPARG (agonist; ChEMBL); PPARD (agonist; ChEMBL) -> AVE0847
PPARG (agonist; ChEMBL); PPARD (agonist; ChEMBL); PPARA (agonist; ChEMBL) -> SODELGLITAZAR
PPARG (agonist; ChEMBL, TdgClinicalTrial) -> CLX-0921
PPARG (agonist; ChEMBL, TdgClinicalTrial); PPARA (agonist; ChEMBL, TdgClinicalTrial) -> ALEGLITAZAR
PPARG (agonist; GuideToPharmacology) -> MRL20
PPARG (agonist; GuideToPharmacology) -> TIROTUNDIN
PPARG (agonist; GuideToPharmacology) -> TAGITININ A
PPARG (agonist; GuideToPharmacology) -> MDG 548
PPARG (agonist; GuideToPharmacology) -> L-764406
PPARG (agonist; GuideToPharmacology) -> PAT5A
PPARG (agonist; GuideToPharmacology) -> 15-DEOXY-δ-12,14-PROSTAGLANDIN J2
PPARG (agonist; GuideToPharmacology) -> FMOC-L-LEUCINE
PPARG (agonist; GuideToPharmacology) -> L-165461
PPARG (agonist; GuideToPharmacology) -> AD5075
PPARG (agonist; GuideToPharmacology) -> SB-219994
PPARG (agonist; GuideToPharmacology) -> GW0072
PPARG (agonist; GuideToPharmacology) -> MRL24
PPARG (agonist; GuideToPharmacology) -> NTZDPA
PPARG (agonist; GuideToPharmacology) -> [125I]SB-236636
PPARG (agonist; GuideToPharmacology) -> GW7845
PPARG (agonist; GuideToPharmacology) -> SB-219993
PPARG (agonist; GuideToPharmacology); PPARA (agonist; GuideToPharmacology) -> AD-5061
PPARG (agonist; GuideToPharmacology); PPARD (agonist; GuideToPharmacology) -> L-796449
PPARG (agonist; GuideToPharmacology); PPARD (agonist; GuideToPharmacology); PPARA (agonist; GuideToPharmacology) -> GW9578
